# FBXL14

Organism: Homo sapiens
Source: miEAA, miRTarBase mature

microRNAs (4):
hsa-miR-4670-3p, hsa-miR-4681, hsa-miR-5092, hsa-miR-615-3p
